regulation of meiotic cell cycle (GO:0051445)
Caenorhabditis elegans, WormEnrichr library Coexpression Predicted GO Biological Process 2018

Set type: genes predicted for the term from their co-expression with genes already linked to it

Genes (191):
abi-1, act-2, air-1, aos-1, app-1, aptf-3, apx-1, ari-1.4, asfl-1, atx-3, bath-41, bath-42, C01F1.6, C04B4.2, C17G10.1, cas-2, cdc-25.1, cdc-48.1, ced-3, cgh-1, chin-1, cpb-3, cpg-1, cpg-2, cpna-3,
crml-1, cup-5, cyb-2.1, cyb-2.2, cyp-31A2, czw-1, daf-18, daz-1, drp-1, drsh-1, dscc-1, edc-3, efl-1, eif-2A, elli-1, ergo-1, exo-3, F25G6.9, F40F8.11, F52B5.2, F56F11.4, fem-2, fem-3, fsn-1, fzy-1,
gfat-2, gla-3, gld-1, gld-3, gld-4, glp-1, gon-14, gpa-16, gpd-1, gpd-4, hat-1, hda-1, him-17, hira-1, hop-1, hrde-1, hrpk-1, hsr-9, hxk-1, icp-1, ifet-1, ima-1, ima-2, imb-2, imb-3,
inx-22, isw-1, K12D12.5, kin-4, lem-3, let-99, lex-1, lin-54, lrr-1, marc-3, mcm-10, mcm-4, mcm-7, meg-1, meg-2, meg-3, meg-4, mei-2, mes-1, mex-1, mex-5, mex-6, mlh-1, mre-11, mrp-4,
mrp-7, msh-2, mut-7, nasp-2, natc-1, nos-1, npp-10, npp-14, npp-19, npp-22, npp-5, npp-7, npp-8, npp-9, nse-4, ntl-2.2, oma-2, orc-1, paa-1, pash-1, patr-1, pcn-1, pgap-1, pie-1, plk-1,
pold-1, pos-1, ptr-2, puf-3, puf-5, puf-6, puf-8, pup-2, rad-51, ran-1, ran-3, rcor-1, rga-3, rme-2, rnp-8, rnr-1, rpa-1, rpn-1, rpn-11, rpn-2, rpn-5, rpn-9, rpt-1, rpt-2, rpt-3,
rpt-5, samp-1, sel-10, sip-1, slc-17.2, snpc-1.2, spd-2, spn-4, spt-16, sqv-5, sqv-7, srgp-1, sun-1, T16G12.6, tba-2, tbc-2, tbcd-1, tbg-1, tbp-1, tdpt-1, tim-1, uba-1, ubq-1, ufd-3, ulp-1,
ulp-2, usip-1, usp28, vacl-14, vps-39, wago-4, wee-1.3, Y57A10A.31, zen-4, zif-1, zipt-2.4, zipt-7.1, ZK524.4, zwl-1, zyg-11, zyg-12
